Organism: Caenorhabditis elegans
Source: WormBase phenotype annotations

Genes whose perturbation gives this phenotype (1):
- eat-6 (Sodium/potassium-transporting ATPase subunit alpha): (allele) WBPaper00001709

Further genes annotated to more specific terms (2):
- vav-1 (Protein vav;Protein vav-1)
- gpb-2 (Guanine nucleotide-binding protein subunit beta-2)

Phenotype: pharyngeal physiology variant
Animals exhibit variations in any physical or chemical process required for the pharynx to carry out its normal functions or activities or be able to perceive and respond to stimuli, compared to control animals.
Identifier: WBPhenotype:0001190
Parent terms: is a alimentary system physiology variant
Child terms with annotated genes: pharyngeal muscle physiology variant (2)
